Gene set: childhood
Species: Homo sapiens
Database: Harmonizome dataset GeneRIF Biological Term Annotations
Set type: biological term
Association: gene-biological term associations from literature-supported statements describing functions of genes
Measurement: association by literature curation

Genes (535):
ABCA3, ABCB1, ABCC4, ABCC8, ABL1, ACE, ACVRL1, ADAM33, ADAMTS13, ADH1B, ADH1C, ADIPOQ, ADRB2, ADRB3, AFF1, AFF3, AGT, AGTR1, AIRE, AKR1C3, AKT1, ALDH1A1, ALK, ALOX12, ALOX5,
ALPL, ALPP, AMH, ANKK1, ANKS1B, APEX1, APOE, APP, ARG1, ARG2, ARID1A, ARID1B, ARID5B, ARNT, ATF5, ATG16L1, ATG5, ATM, ATP1A2, ATP1A3, AUTS2, AXL, B2M, BAALC, BAG3,
BCL2, BCR, BDNF, BIRC6, BIRC7, BLID, BLK, BLNK, BMP7, BMPR1B, BMPR2, BRAF, BRCA2, C1QC, C3, CA5A, CACNA1A, CACNA1G, CACNA1H, CALCA, CALR, CAMP, CASP14, CASP7, CASP8,
CASP8AP2, CAV1, CBFA2T3, CBL, CBR1, CBR3, CCL5, CCN3, CCNA2, CCND2, CD14, CD2, CD34, CD36, CD38, CD9, CDA, CDKL5, CDKN1B, CDKN2A, CDKN2B, CEACAM6, CEBPE, CETP, CFP,
CFTR, CHI3L1, CHRNA5, CLCA1, CLCN2, CNR1, CNR2, COL11A2, COL18A1, COL1A1, COL2A1, COL4A1, COMT, COQ10A, CRB1, CREB1, CREBBP, CRHBP, CRHR1, CRHR2, CRP, CRX, CSF1R, CTLA4, CTNNA3,
CTNS, CXCL12, CXCL8, CXCR4, CYP17A1, CYP1A1, CYP21A2, CYP2E1, CYP3A4, DBH, DCK, DDC, DDR1, DEPDC5, DGCR6, DGCR6L, DHFR, DHH, DISC1, DLG4, DNAJB6, DNMT3A, DRD1, DRD2, DRD3,
DRD4, DTNBP1, EIF2B2, EIF2B4, EIF2B5, ELANE, ENAH, ENG, EP300, EPHX1, ERCC1, ERCC2, ESR1, ESR2, ETV6, EZH2, F5, FABP4, FADS2, FANCD2, FAS, FASLG, FERMT1, FGF14, FGF23,
FKBP5, FLG, FLT1, FLT3, FLT4, FNBP1L, FOXP3, FTO, GAA, GABBR1, GABRA2, GABRA6, GABRB3, GABRG2, GAD1, GAD2, GAL, GALR1, GALR2, GALR3, GAS6, GATA3, GATA4, GATAD2B, GBA1,
GFI1, GFI1B, GHR, GHRL, GIPR, GJB2, GLIS2, GNAS, GNB3, GSDMB, GSTM1, GSTO1, GSTO2, GSTP1, GSTT1, GYPC, HAMP, HAVCR1, HBB, HDAC4, HFE, HLA-DPA1, HLA-DPB1, HLA-DRB1, HLA-DRB2,
HLA-DRB3, HLA-DRB4, HLF, HLX, HMGA2, HMGB1, HNF1A, HNF1B, HNF4A, HOXB5, HSPA1A, HSPA1B, HSPA1L, HTR1A, HTR1B, HTR2A, HTR5A, ICAM1, IDH1, IDO1, IFNG, IGF1, IGF1R, IGF2, IGF2R,
IGFBP2, IGH, IGHMBP2, IKZF1, IL10, IL12B, IL13, IL15, IL17A, IL17F, IL18, IL1A, IL1B, IL1R1, IL1RN, IL2, IL23A, IL23R, IL33, IL4, IL4R, IL6, IL7R, IL9R, INHBB,
INS, INSIG2, INSL3, IRAK4, IRF4, ITLN1, JAG1, JAG2, JAK2, KCNJ11, KIF3A, KIR2DL1, KIT, KLHL41, KLRC2, KMT2A, KRAS, LCT, LEP, LEPR, LGI4, LIPC, LPA, LPIN1, LRAT,
LRP5, LTBP2, LYRM9, LYST, MAOA, MBL2, MBP, MC3R, MC4R, MDK, MDM2, MECOM, MECP2, MERTK, MFRP, MGMT, MIF, MIR100, MIR101-1, MIR125B1, MIR125B2, MIR502, MIR99A, MLH1, MME,
MMP2, MMP9, MOG, MPO, MRE11, MT-TK, MTHFD1, MTHFR, MTOR, MTR, MTRR, MUTYH, MVK, MYC, NAMPT, NAT2, NBN, NCF2, NEU3, NFE2L2, NGF, NIPA2, NNAT, NOD1, NOD2,
NOL11, NOS2, NOS3, NOTCH1, NPHS1, NPHS2, NPM1, NPSR1, NPY, NQO1, NR0B2, NR3C1, NR3C2, NRAS, NRG1, NTRK2, NUCB2, OCLN, OGG1, OLFM4, OPA1, OPRL1, ORMDL3, OXT, PAFAH1B1,
PALB2, PAX4, PAX5, PBX1, PCDH1, PCSK1, PCSK9, PDCD4, PDE5A, PDGFRA, PDGFRB, PGF, PICALM, PLA2G6, PLCE1, PLK1, PMS2, PNPLA2, PNPLA4, PNPLA5, PON1, PPARG, PPP1R12B, PRAME, PRDM9,
PRF1, PROM1, PRRT2, PRSS1, PTCH1, PTEN, PTGS2, PTK2, PTPN11, PTPN22, RAD50, RAD51, RAD9A, RANBP2, RASSF1, RBP4, RELA, RELN, REN, RET, RFC1, RGS19, RHEBL1, RIPK1, RORA,
RPE65, RUNX1, RYR1, SCGB1A1, SCN1A, SCN2A, SELE, SEPTIN4, SERPINA1, SERPINE1, SFTPC, SGCG, SHH, SLC12A6, SLC16A2, SLC19A1, SLC19A2, SLC29A1, SLC2A1, SLC30A8, SLC45A2, SLC52A1, SLC52A2, SLC52A3, SLC6A3,
SLC6A4, SLCO1B1, SLX4IP, SMN1, SOCS3, SOD2, SP7, SPATA7, SPINK1, SPINK5, SPP1, STAT1, STAT3, STAT4, STAT6, STIM1, SUFU, SYP, TAC1, TAFAZZIN, TAP1, TAP2, TBC1D9, TBX21, TCF3,
TERC, TERT, TGFB1, TGFB2, THBD, THRB, TIMD4, TINAG, TIRAP, TLR2, TLR3, TLR4, TLR6, TLR9, TMEM18, TMPRSS3, TNF, TNFRSF1A, TNFSF13, TNFSF4, TNNT2, TOP2A, TP53, TPH1, TPH2,
TPMT, TRAPPC11, TRB, TRG, TRIM21, TRPC6, TRPV1, TRPV2, TSFM, TSHR, TSLP, TYMS, UGT1A1, UMOD, UNC13D, USH1C, UTP4, VDR, VEGFA, VIL1, VWF, WBP1L, WDR45, WFS1, WNK1,
WT1, XIAP, XRCC1, XRCC3, XRCC4, XRCC6, ZAP70, ZFPM2, ZNF469, ZNHIT3
